L-Dopa
Homo sapiens, Harmonizome dataset HMDB Metabolites of Enzymes

An optically active form of dopa having L-configuration. Used to treat the stiffness, tremors, spasms, and poor muscle control of Parkinson's disease (Chemical Entities of Biological Interest Ontology, CHEBI_15765)

Link: http://www.hmdb.ca/metabolites/HMDB00181
Set type: metabolite
Association: protein-metabolite associations by manual literature curation
Measurement: association by literature curation

Genes (13):
DRD5 DRD3 SLC16A10 DRD2 DDC SLC15A1 CYP2D6 TH SLC3A2 DRD4 DRD1 COMT TYR
